Organism: Homo sapiens
Source: miEAA, NPInter mature

microRNAs (3):
hsa-miR-152-3p, hsa-miR-217-5p, hsa-miR-874-3p

microRNA set: RP11-331F4.4
